L-ascorbic acid binding
Homo sapiens, Gene Ontology annotations

Binding to L-ascorbic acid, (2R)-2-[(1S)-1,2-dihydroxyethyl]-4-hydroxy-5-oxo-2,5-dihydrofuran-3-olate; L-ascorbic acid is vitamin C and has co-factor and anti-oxidant activities in many species.

Identifier: GO:0031418
Synonyms: L-ascorbate binding; vitamin C binding
Parent terms: is a vitamin binding; is a carboxylic acid binding; is a monosaccharide binding; is a heterocyclic compound binding
Aspect: molecular function
Evidence codes: IDA direct assay; IEA electronic annotation

Genes annotated directly (1):
- PHYH (phytanoyl-CoA 2-hydroxylase): enables, IDA PMID:10744784

Genes annotated directly: enables, IEA (16):
- EGLN1 (egl-9 family hypoxia inducible factor 1)
- EGLN2 (egl-9 family hypoxia inducible factor 2)
- EGLN3 (egl-9 family hypoxia inducible factor 3)
- OGFOD1 (2-oxoglutarate and iron dependent oxygenase domain containing 1)
- OGFOD2 (2-oxoglutarate and iron dependent oxygenase domain containing 2)
- OGFOD3 (2-oxoglutarate and iron dependent oxygenase domain containing 3)
- P3H1 (prolyl 3-hydroxylase 1)
- P3H2 (prolyl 3-hydroxylase 2)
- P3H3 (prolyl 3-hydroxylase 3)
- P4HA1 (prolyl 4-hydroxylase subunit alpha 1)
- P4HA2 (prolyl 4-hydroxylase subunit alpha 2)
- P4HA3 (prolyl 4-hydroxylase subunit alpha 3)
- P4HTM (prolyl 4-hydroxylase, transmembrane)
- PLOD1 (procollagen-lysine,2-oxoglutarate 5-dioxygenase 1)
- PLOD2 (procollagen-lysine,2-oxoglutarate 5-dioxygenase 2)
- PLOD3 (procollagen-lysine,2-oxoglutarate 5-dioxygenase 3)
